mechanosensory behavior
Caenorhabditis elegans, Gene Ontology annotations

Behavior that is dependent upon the sensation of a mechanical stimulus.

Identifier: GO:0007638
Synonyms: behavioral response to mechanical stimulus; behavioural response to mechanical stimulus; mechanosensory behaviour
Parent terms: is a behavior; part of response to mechanical stimulus
Aspect: biological process
Evidence codes: IGI genetic interaction; IMP mutant phenotype

Genes annotated directly (26):
- cat-2 (Biopterin-dependent aromatic amino acid hydroxylase family profile domain-containing protein;Tyrosine 3-monooxygenase): involved in, IMP PMID:14739932
- dmd-10 (Doublesex- and mab-3-related transcription factor dmd-10): involved in, IMP PMID:33665029
- dop-1 (Dopamine receptor 1): involved in, IMP PMID:14739932
- flp-1 (SQPNFLRF-amide): involved in, IMP PMID:9733518
- ldb-1 (LIM domain-binding protein 1;LIM interaction domain-containing protein): involved in, IMP PMID:10993673
- lgc-55 (Ligand-Gated ion Channel): involved in, IMP PMID:19477154
- mec-1 (BPTI/Kunitz inhibitor domain-containing protein;CRE-MEC-1 protein;Papilin): involved in, IMP PMID:7227647; IGI with mec-5 PMID:8692859; IGI with mec-6 PMID:8692859; IGI with mec-4 PMID:8692859; 2 more
- mec-10 (Degenerin mec-10): involved in, IMP PMID:7227647; IGI with mec-12 PMID:8692859; IGI with mec-15 PMID:8692859
- mec-12 (Detyrosinated tubulin alpha-3 chain): involved in, IGI with mec-10 PMID:8692859; IGI with mec-9 PMID:8692859; IGI with mec-14 PMID:8692859; IGI with mec-1 PMID:8692859; 1 more
- mec-14 (NADP-dependent oxidoreductase domain-containing protein): involved in, IGI with mec-4 PMID:8692859; IGI with mec-12 PMID:8692859; IGI with mec-15 PMID:8692859
- mec-15 (F-box/WD repeat-containing protein mec-15): involved in, IGI with mec-6 PMID:8692859; IGI with mec-18 PMID:8692859; IGI with mec-10 PMID:8692859; IGI with mec-9 PMID:8692859; 3 more
- mec-18 (AMP-binding domain-containing protein): involved in, IGI with mec-5 PMID:8692859; IGI with mec-4 PMID:8692859; IGI with mec-15 PMID:8692859
- mec-2 (Band 7 domain-containing protein;Mechanosensory protein 2): involved in, IMP PMID:7227647; IGI with mec-15 PMID:8692859
- mec-3 (Mechanosensory protein 3): involved in, IMP PMID:7227647
- mec-4 (Degenerin mec-4): involved in, IMP PMID:7227647; IGI with mec-18 PMID:8692859; IGI with mec-9 PMID:8692859; IGI with mec-14 PMID:8692859; 2 more
- mec-6 (Mechanosensory abnormality protein 6): involved in, IMP PMID:7227647; IGI with mec-7 PMID:8692859; IGI with mec-9 PMID:8692859; IGI with mec-15 PMID:8692859; 2 more
- mec-7 (Tubulin beta-1 chain): involved in, IMP PMID:7227647; IGI with mec-6 PMID:8692859
- mec-9 (Kunitz/Bovine pancreatic trypsin inhibitor domain protein): involved in, IMP PMID:8562083; IGI with mec-6 PMID:8692859; IGI with mec-4 PMID:8692859; IGI with mec-12 PMID:8692859; 1 more
- mps-1 (MiRP K channel accessory Subunit): involved in, IMP PMID:12533541
- rab-6.2 (Ras-related protein rab-6.2): involved in, IMP (has input glr-1) PMID:22213799
- rme-8 (J domain-containing protein): involved in, IMP (has input glr-1) PMID:22213799
- smu-1 (Smu-1 suppressor of mec-8 and unc-52 protein): involved in, IGI with mec-8 PMID:8001796
- smu-2 (Smu-2 suppressor of mec-8 and unc-52 protein): involved in, IGI with mec-8 PMID:8001796
- snx-1 (PX domain-containing protein): involved in, IMP (has input glr-1) PMID:22213799
- unc-86 (Transcription factor unc-86): involved in, IMP PMID:7227647; IMP PMID:7262539
- vps-4 (vesicle-fusing ATPase): involved in, IMP (has input glr-1) PMID:22213799
